focal adhesion assembly
Bos taurus, Gene Ontology annotations

The aggregation and bonding together of a set of components to form a focal adhesion, a complex of intracellular signaling and structural proteins that provides a structural link between the internal actin cytoskeleton and the ECM, and also function as a locus of signal transduction activity.

Identifier: GO:0048041
Parent terms: is a cell-substrate junction assembly; part of cell-matrix adhesion
Aspect: biological process
Evidence codes: IBA biological aspect of ancestor; IEA electronic annotation; ISS sequence or structural similarity

Genes annotated directly (3):
- THSD1 (thrombospondin type 1 domain containing 1): involved in, ISS
- TSPAN11 (tetraspanin 11): involved in, ISS
- CORO2B (coronin 2B): involved in, IBA

Genes annotated directly: involved in, IEA (8):
ACTN3 SRC RHOD PEAK1 ACTN2 TAOK2 WHAMM PIP5K1A
